Disease: Scapulohumeral Muscular Dystrophy
Species: Homo sapiens
Database: Rat Genome Database disease ontology annotations
Identifier: DOID:9006386
Parent terms: is a facioscapulohumeral muscular dystrophy
Evidence codes: IAGP association of genotype and phenotype

Genes annotated directly (2):
- SMCHD1 (structural maintenance of chromosomes flexible hinge domain containing 1): IAGP from ClinVar; IAGP from ClinVar PMID:25741868
- XK (X-linked Kx blood group antigen, Kell and VPS13A binding protein): IAGP from ClinVar PMID:25741868
